ZTTK syndrome
Rattus norvegicus, Rat Genome Database disease ontology annotations

A syndrome characterized by delayed psychomotor development and intellectual disability that has material basis in heterozygous mutation in the SON gene on chromosome 21q22.

Identifier: DOID:0060953
Synonyms: SON-RELATED CONDITION; Zhu-Tokita-Takenouchi-Kim syndrome; ZTTK MULTIPLE CONGENITAL ANOMALIES-MENTAL RETARDATION SYNDROME; ZTTKS
Parent terms: is a autosomal dominant disease; is a intellectual disability; is a syndrome; is a Musculoskeletal Abnormalities; is a Multiple Abnormalities; is a Psychomotor Disorders
Evidence codes: ISO sequence orthology; ISS sequence or structural similarity

Genes annotated directly (1):
- Son (SON DNA and RNA binding protein): ISO from OMIM; ISO from ClinVar PMID:25590979; ISO PMID:27545676; 3 more
